# splicing factor binding

Organism: Aspergillus nidulans FGSC A4
Source: Gene Ontology annotations
Aspect: molecular function
Evidence codes: IEA electronic annotation

Binding to a protein involved in the process of removing sections of the primary RNA transcript to form the mature form of the RNA.

Genes annotated directly (2):
- ANIA_10966 (small nuclear ribonucleoprotein F): enables, IEA
- ANIA_06735 (mRNA splicing protein SME1): enables, IEA

Identifier: GO:1990935
Parent terms: is a protein binding
